integrin alpha11-beta1 complex (GO:0034681)
Mus musculus, miEAA, GO Annotations indirect mature

microRNAs (11):
- mmu-miR-124-3p
- mmu-miR-126a-3p
- mmu-miR-1902
- mmu-miR-223-3p
- mmu-miR-26a-5p
- mmu-miR-362-5p
- mmu-miR-466d-5p
- mmu-miR-466f
- mmu-miR-466i-5p
- mmu-miR-466k
- mmu-miR-466l-5p
